# valproic acid pharmacokinetics pathway

Organism: Rattus norvegicus
Source: Rat Genome Database Pathway Ontology annotations
Evidence codes: ISO sequence orthology

The pathway of processing - absorption, distribution, metabolism or elimination - of valproic acid, a drug used as a mood-stabilizing and for the treatment of epilepsy. Genetic variations can result in changes in the availability of the drug.

Genes annotated directly: ISO from SMPDB (9):
- Acsm1 (acyl-CoA synthetase medium-chain family member 1)
- Hsd17b10 (hydroxysteroid (17-beta) dehydrogenase 10)
- Ehhadh (enoyl-CoA hydratase and 3-hydroxyacyl CoA dehydrogenase)
- Ivd (isovaleryl-CoA dehydrogenase)
- Cyp2b3 (cytochrome P450, family 2, subfamily b, polypeptide 3)
- Hadhb (hydroxyacyl-CoA dehydrogenase trifunctional multienzyme complex subunit beta)
- Hadha (hydroxyacyl-CoA dehydrogenase trifunctional multienzyme complex subunit alpha)
- Acadsb (acyl-CoA dehydrogenase, short/branched chain)
- Ugt1a2 (UDP glucuronosyltransferase 1 family, polypeptide A2)

Identifier: PW:0001452
Parent terms: is a valproic acid drug pathway
